Organism: Homo sapiens
Source: Probes & Drugs

Targets (7):
- MAPK8 (mitogen-activated protein kinase 8): biochemical pActivity 6.82
- DYRK2 (dual specificity tyrosine phosphorylation regulated kinase 2): biochemical pActivity 6.52
- MAPK10 (mitogen-activated protein kinase 10): inhibitor; biochemical pActivity 7.16
- MAPK9 (mitogen-activated protein kinase 9): biochemical pActivity 6.66
- PIM1 (Pim-1 proto-oncogene, serine/threonine kinase): biochemical pActivity 7.1
- PIM3 (Pim-3 proto-oncogene, serine/threonine kinase): biochemical pActivity 7.52
- GSK3B (glycogen synthase kinase 3 beta): biochemical pActivity 7.4

Compound: JNK Inhibitor V
